Organism: Homo sapiens
Source: Enrichr library Elsevier Pathway Collection
Set type: genes taking part in a curated pathway
Resource: http://www.transgene.ru/disease-pathways/

Genes (98):
ACHE, ADK, ADORA2A, AKT1, ATG7, ATRX, BAX, BBC3, BDNF, BECN1, CALB1, CALB2, CAPN10, CAPN5, CAPN7, CASP1, CASP3, CASP6, CASP8, CDH2, CDK5, CEBPA, CNR1, CNR2, CNTF,
CPLX2, CREB1, CREBBP, CTNNB1, CTSD, CYP26B1, DLG4, DRD1, DRD2, EIF2AK2, FAAH, FGF2, FOXP1, GAPDH, GDNF, GRIK2, GRIK3, GRIN2A, GRIN2B, GRM1, GRM3, GRM5, HAP1, HDAC5, HDAC6,
HIP1, HPCA, HSF1, HTT, IFT57, IGF1, ITPR1, JUN, KAT2B, KMO, MAPK8, MTOR, NCOR1, NOS1, NOS2, NPY, NRF1, NRTN, NTRK2, NUDT1, PDE10A, PLEKHA8, PPARG, PPARGC1A, PPP1R1B,
PQBP1, RAB11A, RASD2, RCAN1, REST, RIPK2, SIRT1, SIRT2, SIRT3, SLC1A2, SP1, SUMO1, TAF4, TBP, TCERG1, TFAM, TGM2, TP53, TRIP10, UCHL1, XBP1, ZDHHC13, ZDHHC17

Gene list: Proteins Involved in Huntington Disease
